postsynapse of neuromuscular junction
Mus musculus, Gene Ontology annotations

The postsynapse of a neuromuscular junction. In vertebrate muscles this includes the motor end-plate, consisting of postjunctional folds of the sarcolemma.

Identifier: GO:0098975
Parent terms: is a postsynapse; part of neuromuscular junction
Aspect: cellular component
Evidence codes: IBA biological aspect of ancestor

Genes annotated directly (1):
- Bloc1s6 (biogenesis of lysosomal organelles complex-1, subunit 6, pallidin): is active in, IBA
